GP2D
Homo sapiens, Harmonizome dataset CCLE Cell Line Gene Expression Profiles

Set type: cell line
Association: gene-cell line associations by differential expression of gene across cell lines
Measurement: gene expression by microarray

High expression (302):
NAT2, CDX1, TBC1D12, HNRNPL, IPMK, RBP7, PANK1, SAMD13, PPIL6, RASL11A, NEK4, BCKDHB, IFT54, ECHS1, TFAP2E, CASC2, FCAMR, COQ7, DYNLT2, ZAR1, CEL, SATB2, GPR15LG, ZNF503-AS1, ECHDC3,
CEP43, THNSL1, CMTM4, SLC67A2, BEND3, GSPT2, PDSS2, KCNV1, B4GALNT2, LCN15, LYG1, SFI1, MAMDC4, PHETA1, AIFM3, SUPV3L1, PRELID2, TPRG1L, RDH16, EXD1, NOC3L, CWH43, STYXL2, FBXO6, BORCS5,
ZNF311, PALD1, DYDC1, STOX1, TTPA, SLC9A2, CFAP263, KIF1C, HADH, SLC6A19, IVD, GDAP2, CKMT2, USF1, XKRX, IFNA8, TPRXL, IMPACT, SCO1, RPE65, NXPE1, GAN, GPA33, TEKT5, TUBBP5,
PCSK9, PIWIL1, AKAP14, CYP7A1, TMEM54, H19, OTUD3, SULT1B1, GPSM2, DSC2, HAAO, SLC51A, ETV2, MRPL16, PKDREJ, SETD4, ME2, LOC100506730, ATP6V1C2, DAOA-AS1, SLC10A4, CASP6, KIF9, TIMP4, AFG2B,
SLC5A1, MAIP1, MTFMT, COX18, MGAT4A, PTPN4, TDRD5, GIPC2, MAGEB18, PRDX2, MEX3D, CISD1, PRDM5, SREBF1, LOC653739, OIP5, ISM2, MAP10, EIF4A3, GLOD4, FBXO36, XPNPEP3, TCAIM, AXDND1, GLB1L3,
TIPE1, ANKS6, MYO15B, TRABD2A, ANAPC4, SORBS1, ADAM32, CFAP92, L1TD1, OVOL1, RASGEF1A, PEBP1, KDM7A, KLK1, MUC6, TM2D3, ZNF32-AS3, SLC13A1, USP54, PCK1, TNMD, RAB11FIP4, UNG, TMEM31, NOP16,
CLRN3, CEP131, SPPL3, UGT2B17, INHBB, FLJ35816, HNRNPH1, CHST4, NUDT4, RPS24, NRTN, MAP7D2, MPND, DENND10P1, PPP1R14C, ACOX2, DLG3, CYP2W1, CHCHD1, TEX101, SPRED1, HOOK2, ASB13, RTN4RL1, EEIG2,
ALDH1L1, GRSF1, SLC6A4, SFMBT1, PPA2, SMAGP, C1orf174, MLXIPL, FOXB1, ACSM3, STYX, MYOZ1, KLK4, SNHG28, L2HGDH, DFFB, LY6G6D, MISO1, LGALS4, ZNF518A, FGFBP2, TESMIN, ZMYND12, SP6, TRPV1,
LILRA1, ARHGAP32, MTA2, CDX2, ALG1, LRRC19, PWWP2A, KLK15, GLB1L2, UGT2B15, SEPSECS, AGO1, ACAA2, MAPKAPK5, LOC113230, HOMEZ, DGAT1, DCLK3, VIL1, TUBAL3, PDXK, DAPK2, SCML4, PCCA, MGMT,
SLC35D1, TTC19, ZCCHC14, C11orf42, TRIM2, GUCY2F, TSEN2, TST, RAB40B, MIGA2, SBSPON, NAT8B, LIPG, TECTB, KCTD6, ALDH9A1, ELOVL3, CAMSAP3, PNPLA4, PADI2, EPHB2, NSD1, PRR22, RNASE11, LINC00299,
MLEC, FAM117B, OR5V1, RCCD1, COQ3, GIGYF2, IARS2, AGXT, RNF186, EPB41L4B, LSM2, ATP5F1D, ZNF440, TIMM13, TMEM62, ZNHIT3, PIK3C2B, PRSS30P, MCAT, HYKK, XPO4, LOC284395, BMP8A, WNT8B, PLEKHG4,
MANBA, GPR156, CLN3, RASSF3, LOC200772, ALDH1B1, DNAH14, FSCN3, RAB12, MRPL19, ARF5, LOC286177, RNF43, KIF12, IL33, CCN6, GABRR1, NUDT13, MYOM3, ASB16-AS1, LOC100505784, LOC148709, PPM1L, PTEN, CFAP52,
SGK2, MRPS9

Low expression (197):
SPAG9, CHST8, SRGAP2, ELOA, CASS4, WDR45, NBPF3, GLYR1, SERINC3, COX6A2, COX7A2, CHD8, HM13, FTCD, LOC100507562, USP11, ZNF81, LOC100506107, HSPH1, DDIT3, LRRC46, LRRC7, PEX19, PIGT, HEPACAM2,
RPL13P5, LY86, GRIK1-AS2, SOX14, C2CD4B, CNPY4, TMEM259, NPAS1, SRGAP3-AS2, TXNDC9, SYT6, COPA, NFATC2, ROCK1, TEKT2, TBC1D26, SEPTIN7, CDH16, ANO6, PCDHGA1, GAS2L2, ASB11, NPPA, IK, LOC339352,
SOCS3, DERL3, ADGRG3, ADRA1D, CLK3, B2M, SLC39A1, A1BG-AS1, PCDHB18P, SLC13A5, GLRA2, MRC2, CARS1, FBXL19-AS1, MARCHF6, OR1J4, MYL6B, CCDC60, ZNF350, ZFPL1, MORC2-AS1, ZDHHC2, SLC5A11, MTNAP1, CHST14,
PPP1R18, IL36A, LINC00184, CSHL1, NHLH1, CLMP, STOML1, TGFB1, MAPK11, PACS1, TRBV24-1, PFKP, OR1A2, ZNF419, LOC283335, LTA, LRRC8C-DT, GAB4, CALHM5, ZNF875, FAM3A, CYB5R3, SLC25A14, DLEC1, EPOR,
PRCC, GARS1, FRMPD1, PRR18, MPI, CCDC70, CHRM2, IL9, CHFR, BMP10, SYCN, HBG2, COPS6, FAM131A, SPACA3, LCAT, PNKP, CIRSR, UBE2L6, KCNK12, SLCO2A1, EVI5L, NIM1K, PTGIR, ALCAM,
CORO1A, OSBPL8, ITGA8, LINC00523, SLC39A13, TEK, CDC42BPG, CARD11, LOC253573, OGDH, C8A, RAB3GAP2, CES1P1, TP53INP2, MYO1G, PRKCB, LENG1, ZNF331, ZNF211, PLD2, AGPAT1, ZNF226, NACAD, SLC22A24, C1RL-AS1,
MED16, MED8, GLRX, ZNF274, LINC01963, TSC22D4, UVRAG-DT, PRAF2, ADAMTS3, SERPING1, LOC100507513, GLI4, TPGS1, NHLRC4, ELMO2, TOP3B, ARTN, IGKV1D-8, ARHGAP9, LTAP1, IDS, SSMEM1, TFPT, RAB1B, CALY,
LINGO3, ACTB, ADGRB1, BFAR, NMT1, PURB, ANP32CP, ATG12, MYL4, GPR137, OR10A5, CHST3, SLC35F6, SMC1B, CC2D2A, GPAA1, PHF1, NR1H2, SSTR2, ZNF548, DCTN1, VPS41
